Organism: Homo sapiens
Source: Probes & Drugs

Targets (4):
- CA1 (carbonic anhydrase 1): biochemical pActivity 6.23
- CA12 (carbonic anhydrase 12): biochemical pActivity 8.07
- CA2 (carbonic anhydrase 2): biochemical pActivity 4.11
- CA9 (carbonic anhydrase 9): biochemical pActivity 7.03

Compound: PD150505
